GO term: negative regulation of mast cell apoptotic process
Species: Mus musculus
Database: Gene Ontology annotations
Description: Any process that stops, prevents, or reduces the frequency, rate, or extent of mast cell apoptotic process.
Identifier: GO:0033026
Synonyms: down regulation of mast cell apoptosis; down-regulation of mast cell apoptosis; downregulation of mast cell apoptosis
Parent terms: is a negative regulation of immune system process; is a regulation of mast cell apoptotic process; is a negative regulation of myeloid cell apoptotic process; is a negative regulation of leukocyte apoptotic process
Regulates: negatively regulates mast cell apoptotic process
Aspect: biological process
Evidence codes: IDA direct assay; IMP mutant phenotype

Genes annotated directly (4):
- Stat5a (signal transducer and activator of transcription 5A): acts upstream of or within, IMP (negatively regulates mast cell apoptotic process) PMID:15947484
- Kitl (kit ligand): acts upstream of or within, IDA (negatively regulates mast cell apoptotic process) PMID:12714518
- Il3 (interleukin 3): acts upstream of or within, IDA (negatively regulates mast cell apoptotic process) PMID:12714518
- Fcer1g (Fc receptor, IgE, high affinity I, gamma polypeptide): acts upstream of or within, IDA (negatively regulates mast cell apoptotic process) PMID:14764707; IMP (negatively regulates mast cell apoptotic process) PMID:14764707
